Organism: Caenorhabditis elegans
Source: Gene Ontology annotations
Aspect: biological process
Evidence codes: IMP mutant phenotype

Genes annotated directly (1):
- rpb-6 (putative DNA-directed RNA polymerases I, II, and III subunit RPABC2): involved in, IMP PMID:20419786

GO term: regulation of cell cycle switching, mitotic to meiotic cell cycle
Any process that modulates the frequency, rate, or extent of mitotic to meiotic cell cycle switching, the process in which a cell switches cell cycle mode from mitotic to meiotic division.
Identifier: GO:0110044
Parent terms: is a regulation of mitotic cell cycle; is a regulation of cell cycle process; is a regulation of meiotic cell cycle
Regulates: regulates cell cycle switching, mitotic to meiotic cell cycle
